Organism: Homo sapiens
Source: miEAA, miRPathDB GO Biological process mature

microRNAs (2):
- hsa-miR-6795-5p
- hsa-miR-6887-5p

microRNA set: cellular response to UV-B
